# Antibacterial Humoral Response (GO:0019731)

Organism: Homo sapiens
Source: Enrichr library GO Biological Process 2026
Set type: genes annotated to a Gene Ontology biological process
Resource: http://www.geneontology.org/

Genes (64):
HLA-A, WFDC9, CALCA, H2BC10, APP, H2BC12L, LTF, WFDC5, BPI, CTSG, WFDC3, H2BC3, DEFA5, BPIFA1, SEMG1, DCD, RNASE7, DEFA1, DEFA6, H2BC12, WFDC11, H2BC26, RNASE4, VIP, H2BC13,
H2BC11, FAU, WFDC10B, WFDC13, RNASE3, DEFB1, JCHAIN, DEFA3, HLA-E, DEFA4, CAMP, SLPI, H2BC14, PLA2G6, ANG, RNASE6, TF, FGA, NPY, WFDC10A, RPL39, RNASE2, WFDC12, FGB, B2M,
H2BC5, SPRR2A, H2BC17, SEMG2, PI3, DMBT1, WFDC2, TAC1, H2BC21, H2BC18, H2BC9, PLA2G1B, H2BC15, ADM
